SNORA64 (Homo sapiens): relations recorded in curated interaction databases

SNORA64 interacts with NHP2 (BioGRID) [PMID 33852194]; RNA28S5 (IntAct) [PMID 27184079].